GeneRIF Biological Term Annotations
Organism: Homo sapiens
Source: Harmonizome
Statements describing functions of genes distilled from biomedical publications

FLCN, SSH1, SSH2, SSH3 (ssh2; slingshot protein phosphatase 2. This gene encodes a protein tyrosine phosphatase that plays a key role in the regulation of actin filaments. The encoded protein dephosphorylates and activates cofilin, which promotes actin filament depolymerization. Alternative splicing results in multiple transcript variants. [provided by RefSeq, Aug 2013] (NCBI Entrez Gene Database, 85464))
CNR1, SLC6A4 (agreeableness)
CASP3, MIR155, MIR221, MIR222, NAIP, TNFSF10 (mirna221)
BRF1, MAPKAPK2, NCOA2 (s203)
SLC1A5, SLC3A1, SLC7A9 (cystinuria; An amino acid metabolic disorder that involves the formation of cystine stones in the kidneys, ureter, and bladder. (Human Disease Ontology, DOID_9266))
PKD1L3, TAS1R1, TAS1R3 (fungiform)
DYNC2H1, IFT172, IFT80, DYNC2I2 (asphyxiating)
HGF, TGFB1 (nephromegaly)
FYN, NUMA1, SPATC1, ZAR1 (zygote; Diploid cell resulting from the fusion of male and female gametes at fertilization. (BRENDA Tissue and Enzyme Source Ontology, BTO_0000854))
MIR204, MIR211, MITF (mir204211)
DNASE1, DNASE1L1, DNASE1L2, SP1, SP3 (deoxyribonuclease)
CYP1A2, GSTM1, HSPA5, NAT2, NFE2L2 (mutagenicity)
BDNF, CXCL8, ENO2, IL6, MMP9, MPO (vegetative)
HNRNPD, IL10 (p40auf1)
FEZ1, SCOC, WAC (scoc; short coiled-coil protein. This gene encodes a short coiled-coiled domain-containing protein that localizes to the Golgi apparatus. The encoded protein interacts with ADP-ribosylation factor-like proteins. Pseudogenes of this gene are found on chromosomes 1 and 14. Alternative splicing results in multiple transcript variants. [provided by RefSeq, Apr 2009] (NCBI Entrez Gene Database, 60592))
DNAJB6, MLF1, NFATC3, PLAUR (mrj)
GLRA1, GLRB (pe375x)
APLN, APLNR, PGPEP1, PREP, QPCT (pyroglutamyl)
ABO, C4A, C4B (bloodgroup)
GHRL, PYY, PYY3 (pyy336)
PSMD13, SIRT3 (p405)
CRBN, DDB1, TNFRSF11B, TNFSF11 (pomalidomide; An aromatic amine that is thalidomide substituted at position 4 on the isoindole ring system by an amino group. Used for the treatment of multiple myeloma in patients who failed to respond to previous therapies. (Chemical Entities of Biological Interest Ontology, CHEBI_72690))
ABCC4, IFNL3, IL33 (adefovir)
ABCC8, KCNJ11 (s1369a)
ITPR1, SUMF1 (sca15)
BAAT, NR1H4, SLC27A5 (amidation)
KCNE1, KCNQ1 (a25)
CXCL3, ICAM1, LDLR, LDLRAP1, SELE, VCAM1 (xanthoma)
AMD1, SAT1 (putrescine; A four-carbon alkane-alpha,omega-diamine. It is obtained by the breakdown of amino acids and is responsible for the foul odour of putrefying flesh. (Chemical Entities of Biological Interest Ontology, CHEBI_17148))
MIR205, MIR21, MIR342 (mir342)
